Organism: Homo sapiens
Source: ChEA3 tissue library, muscle
Content: genes co-expressed with the factor in samples of this tissue

Co-expressed genes (300):
KHDRBS1, MARCKSL1, IGF2BP1, HIC2, HNRNPA1, MEX3A, ZCCHC3, HDAC2, TGIF2, NONO, KIF26A, DNMT3B, DSG2, MACROH2A2, SALL2, ILF3, MSH2, KDM1A, POLD1, VANGL2, EFNA2, SMARCD1, TTLL4, BLMH, NASP,
TOP3A, TRIM28, KHSRP, MDFI, PHF21B, SMO, PLCG1, FOXP4, LMNB1, SINHCAF, NUDT10, RCC2, SMARCC1, SPIN4, HNRNPK, ELAVL1, HNRNPA0, TUBB2B, LIMD2, DSC2, HNRNPUL1, RPS6KA1, RAC3, TMEFF1, HMGN1,
SULT4A1, ZNF711, PAICS, TMPO, SMARCA4, HNRNPD, SMARCB1, FBL, PBX2, RBBP4, MSH6, ZIC3, PATZ1, SNRNP200, TOMM20, NINL, TEDC2, RPL5, HNRNPA3, SEPTIN3, ANP32A, GID8, TCF3, SPINDOC, AGBL5,
MCM3, DCAF7, LLGL1, TUBB, CDCA7, ISYNA1, CELSR3, FBXL19, NIPSNAP1, ELFN1, LIN28B, PRPSAP2, ARID3A, FOXO3B, FIGNL2, SEPHS1, JPT2, TYMS, ARHGAP19, WDR86, LIG1, LPAR2, PRRC2B, HNRNPC, HMGB3,
PFAS, UNC5C, MDK, SAPCD2, FBN3, CHTF18, NUDT21, PAFAH1B3, ENTREP2, MCM6, CPSF1, KIF5C, ESPL1, RRP1B, CAD, SCML2, CAMSAP3, PRMT6, TROAP, ZNF74, TCOF1, MYBL2, SPTBN2, TICRR, RAI1,
DLL3, H3-3A, SEPTIN6, GNAS, SSBP3, LINGO1, RNF44, PKN3, MCM2, ARL5B, HMX1, BCL9, MCM7, FOXA3, NCAPD2, IGF2BP3, TIMELESS, DHX9, RMI2, PTBP1, SP6, PPFIA3, TEAD2, FGFR3, CDC42BPG,
ZBTB39, ZBED4, EZH2, CNOT6, SUPT16H, RPL4, PAX2, LEF1, MTA1, FSCN1, SPAG5, MCM4, SOX12, AHCY, ADNP2, HNRNPL, STMN1, YWHAZ, SORD, CMTM3, MGAT3, PLEKHA8, RPL7A, SRSF3, XPO5,
TSEN54, E2F1, GTF3C2, B4GALNT4, DIPK1B, KCNMB4, IPO9, ARHGAP39, RCOR2, CCT4, SLC7A3, TACC3, GTSE1, PLPPR3, BAMBI, HMGN2, MYCN, SSRP1, CDK1, SRSF2, MAGED2, CPXM1, BUB1, TMSB15A, UBE2C,
ZNF48, CDCA4, CDC23, KCTD15, TUBA1B, SNRPA, ZNF286A, HOXB8, COL26A1, IGSF3, AURKB, PASK, STK26, NCAPH, ARID3B, ITM2C, IGDCC3, BLM, STRN4, SET, JPH3, SAE1, PRRC2A, HMGB1, DMRTC1,
TONSL, NSD2, MCHR1, GINS1, CDCA5, CEP72, RPS7, POGK, NT5DC2, NUDT11, EDARADD, PHF6, SALL4, QPRT, PHC1, SLC25A6, CRB2, PTPRD, CDC25C, KIF2C, ZNF618, MSANTD3-TMEFF1, CBX1, IGLON5, ILF2,
RAD54L, GINS2, FREM1, HMGB2, SP9, KIF4A, LBR, MEST, FOXM1, SPSB4, FAM163B, ZNF726, DDX12P, DMRTC1B, KIFC1, PKMYT1, LRFN1, FGD1, EFNA3, HSP90AB1, CPSF1P1, CDT1, MEIS3P2, CCNJ, TOPBP1,
ALX1, MKI67, RIMS3, TLNRD1, PHGDH, SF3A2, CTBP2, DNMT1, NUP62, SF3B2, KCNK5, NOLC1, NME4, CHD4, RP11-262H14.5, FAM169A, POLDIP3, TSPAN6, DEPDC1B, PSRC1, GATA5, WDR6, CENPH, ZBTB12, BMF

Transcription factor: CBX2 (chromobox 2)
